Organism: Homo sapiens
Source: Enrichr library PhenGenI Association 2021
Set type: genes mapped to variants associated with a trait
Resource: https://www.ncbi.nlm.nih.gov/gap/phegeni

Genes (17):
- RPS6KC1 (ribosomal protein S6 kinase C1)
- TBX20 (T-box transcription factor 20)
- AQR (aquarius intron-binding spliceosomal factor)
- ACTC1 (actin alpha cardiac muscle 1)
- ADAMTS14 (ADAM metallopeptidase with thrombospondin type 1 motif 14)
- BPNT2 (3'(2'), 5'-bisphosphate nucleotidase 2)
- CCDC7 (coiled-coil domain containing 7)
- BRINP3 (BMP/retinoic acid inducible neural specific 3)
- RPL37P6 (ribosomal protein L37 pseudogene 6)
- PLCB1 (phospholipase C beta 1)
- RPL31P13 (ribosomal protein L31 pseudogene 13)
- EPB41L4A (erythrocyte membrane protein band 4.1 like 4A)
- RNF31 (ring finger protein 31)
- RNA5SP73 (RNA, 5S ribosomal pseudogene 73)
- PSME2 (proteasome activator subunit 2)
- C8orf74 (chromosome 8 open reading frame 74)
- STK3 (serine/threonine kinase 3)

Set: Suicide
